# Absence Epilepsy

Organism: Homo sapiens
Source: Harmonizome dataset DisGeNET Gene-Disease Associations
Set type: disease
Association: gene-disease associations curated from genetic association studies
Measurement: genetic association by data aggregation from genome-wide association and other genetic association studies

Genes (84):
- ABCB1 (ATP binding cassette subfamily B member 1)
- ALPI (alkaline phosphatase, intestinal)
- ALPP (alkaline phosphatase, placental)
- BRAT1 (BRCA1 associated ATM activator 1)
- CACNA1A (calcium voltage-gated channel subunit alpha1 A)
- CACNA1G (calcium voltage-gated channel subunit alpha1 G)
- CACNA1H (calcium voltage-gated channel subunit alpha1 H)
- CACNA1I (calcium voltage-gated channel subunit alpha1 I)
- CACNA2D2 (calcium voltage-gated channel auxiliary subunit alpha2delta 2)
- CACNG2 (calcium voltage-gated channel auxiliary subunit gamma 2)
- CACNG3 (calcium voltage-gated channel auxiliary subunit gamma 3)
- CANX (calnexin)
- CAV3 (caveolin 3)
- CD47 (CD47 molecule)
- CHRNA7 (cholinergic receptor nicotinic alpha 7 subunit)
- CLCN2 (chloride voltage-gated channel 2)
- CLN8 (CLN8 transmembrane ER and ERGIC protein)
- CNTNAP2 (contactin associated protein 2)
- DYRK1A (dual specificity tyrosine phosphorylation regulated kinase 1A)
- EFHC1 (EF-hand domain containing 1)
- EGR1 (early growth response 1)
- ESR1 (estrogen receptor 1)
- GABBR1 (gamma-aminobutyric acid type B receptor subunit 1)
- GABRA1 (gamma-aminobutyric acid type A receptor subunit alpha1)
- GABRA5 (gamma-aminobutyric acid type A receptor subunit alpha5)
- GABRA6 (gamma-aminobutyric acid type A receptor subunit alpha6)
- GABRB3 (gamma-aminobutyric acid type A receptor subunit beta3)
- GABRD (gamma-aminobutyric acid type A receptor subunit delta)
- GABRG2 (gamma-aminobutyric acid type A receptor subunit gamma2)
- GFAP (glial fibrillary acidic protein)
- GJA8 (gap junction protein alpha 8)
- GLUD1 (glutamate dehydrogenase 1)
- GRIA2 (glutamate ionotropic receptor AMPA type subunit 2)
- GRIA4 (glutamate ionotropic receptor AMPA type subunit 4)
- GRM1 (glutamate metabotropic receptor 1)
- GRM4 (glutamate metabotropic receptor 4)
- HCN1 (hyperpolarization activated cyclic nucleotide gated potassium channel 1)
- HSP90AB1 (heat shock protein 90 alpha family class B member 1)
- HTR1A (5-hydroxytryptamine receptor 1A)
- HTR2A (5-hydroxytryptamine receptor 2A)
- HTR7 (5-hydroxytryptamine receptor 7)
- IAPP (islet amyloid polypeptide)
- IL6 (interleukin 6)
- INHA (inhibin subunit alpha)
- JRK (Jrk helix-turn-helix protein)
- KCNJ10 (potassium inwardly rectifying channel subfamily J member 10)
- KCNK9 (potassium two pore domain channel subfamily K member 9)
- KCNQ3 (potassium voltage-gated channel subfamily Q member 3)
- KHDRBS3 (KH RNA binding domain containing, signal transduction associated 3)
- LGI4 (leucine rich repeat LGI family member 4)
- MAGT1 (magnesium transporter 1)
- MECP2 (methyl-CpG binding protein 2)
- MEF2C (myocyte enhancer factor 2C)
- MMP9 (matrix metallopeptidase 9)
- NIPA2 (NIPA magnesium transporter 2)
- NLE1 (notchless homolog 1)
- NOTCH1 (notch receptor 1)
- NPY (neuropeptide Y)
- NPY1R (neuropeptide Y receptor Y1)
- NPY2R (neuropeptide Y receptor Y2)
- NPY5R (neuropeptide Y receptor Y5)
- OPRM1 (opioid receptor mu 1)
- PCNX2 (pecanex 2)
- PDIA3 (protein disulfide isomerase family A member 3)
- PI3 (peptidase inhibitor 3)
- PIGO (phosphatidylinositol glycan anchor biosynthesis class O)
- PLCB4 (phospholipase C beta 4)
- PVALB (parvalbumin)
- RCN2 (reticulocalbin 2)
- RORB (RAR related orphan receptor B)
- RPS19 (ribosomal protein S19)
- SCN1A (sodium voltage-gated channel alpha subunit 1)
- SCN1B (sodium voltage-gated channel beta subunit 1)
- SCN8A (sodium voltage-gated channel alpha subunit 8)
- SLC1A2 (solute carrier family 1 member 2)
- SLC2A1 (solute carrier family 2 member 1)
- SLC6A1 (solute carrier family 6 member 1)
- SMC1A (structural maintenance of chromosomes 1A)
- SREBF1 (sterol regulatory element binding transcription factor 1)
- TCOF1 (treacle ribosome biogenesis factor 1)
- THBS1 (thrombospondin 1)
- TRAK1 (trafficking kinesin protein 1)
- UBE3A (ubiquitin protein ligase E3A)
- YWHAZ (tyrosine 3-monooxygenase/tryptophan 5-monooxygenase activation protein zeta)

Link: https://www.disgenet.org/browser/0/1/0/C0014553
